Organism: Rattus norvegicus
Source: Gene Ontology annotations
Aspect: biological process
Further genes annotated only to more specific terms: 433
Evidence codes: IBA biological aspect of ancestor; IEA electronic annotation; ISO sequence orthology; ISS sequence or structural similarity

Genes annotated directly (6):
- Atg7 (autophagy related 7): involved in, ISO
- Gfi1b (growth factor independent 1B transcriptional repressor): involved in, IBA
- Mpl (MPL proto-oncogene, thrombopoietin receptor): involved in, IEA; ISO
- Mysm1 (myb-like, SWIRM and MPN domains 1): involved in, ISO
- Ptn (pleiotrophin): involved in, ISS; ISO
- Thpol1 (thrombopoietin like 1): involved in, IEA; ISO

GO term: regulation of hemopoiesis
Any process that modulates the frequency, rate or extent of hemopoiesis.
Identifier: GO:1903706
Synonyms: regulation of blood cell biosynthesis; regulation of blood cell formation; regulation of haemopoiesis; regulation of hematopoiesis
Parent terms: is a regulation of immune system process; is a regulation of cell development; is a regulation of multicellular organismal development
Regulates: regulates hemopoiesis
Child terms with annotated genes: regulation of myeloid cell differentiation (246); regulation of leukocyte differentiation (348); negative regulation of hemopoiesis (129); positive regulation of hemopoiesis (204); regulation of osteoclast development (11)
